ATP-dependent H3-H4 histone complex chaperone activity
Canis lupus familiaris, Gene Ontology annotations

A histone chaperone that carries a H3-H4 histone complex, driven by ATP hydrolysis.

Identifier: GO:0140665
Synonyms: H3-H4 dimer loading activity; histone H3-H4 dimer loading activity
Parent terms: is a H3-H4 histone complex chaperone activity; is a ATP-dependent histone chaperone activity
Aspect: molecular function
Evidence codes: IEA electronic annotation

Genes annotated directly (1):
- DAXX (death domain associated protein): enables, IEA
